# maturation of SSU-rRNA (GO:0030490)

Organism: Homo sapiens
Source: miEAA, GO Annotations indirect mature

microRNAs (389):
hsa-miR-6129, hsa-miR-1227-3p, hsa-miR-542-3p, hsa-miR-4722-5p, hsa-miR-5582-3p, hsa-miR-4477a, hsa-miR-4264, hsa-miR-4279, hsa-miR-5694, hsa-miR-4525, hsa-miR-4794, hsa-miR-4267, hsa-miR-1343-3p, hsa-miR-4486, hsa-miR-508-5p, hsa-miR-197-3p, hsa-miR-7847-3p, hsa-miR-1288-5p, hsa-miR-3179, hsa-miR-181d-5p, hsa-miR-26b-5p, hsa-miR-1304-5p, hsa-miR-451b, hsa-miR-363-3p, hsa-miR-6089,
hsa-miR-6511a-3p, hsa-miR-6126, hsa-miR-219a-1-3p, hsa-miR-4493, hsa-miR-4432, hsa-miR-548x-3p, hsa-miR-6784-3p, hsa-miR-504-3p, hsa-miR-574-5p, hsa-miR-6818-5p, hsa-miR-661, hsa-miR-4299, hsa-miR-4494, hsa-miR-4323, hsa-miR-1229-3p, hsa-miR-1277-5p, hsa-miR-25-5p, hsa-miR-29a-3p, hsa-miR-4524a-3p, hsa-miR-211-5p, hsa-miR-548z, hsa-miR-655-3p, hsa-miR-1-5p, hsa-miR-498-5p, hsa-miR-3613-3p,
hsa-miR-3664-5p, hsa-miR-6809-3p, hsa-miR-3667-3p, hsa-miR-4667-3p, hsa-miR-3652, hsa-miR-1182, hsa-miR-4430, hsa-miR-362-3p, hsa-let-7c-5p, hsa-miR-558, hsa-miR-6501-3p, hsa-miR-106b-3p, hsa-miR-6511b-3p, hsa-miR-6507-3p, hsa-miR-6506-5p, hsa-miR-5089-5p, hsa-miR-6752-3p, hsa-miR-874-5p, hsa-miR-5007-3p, hsa-miR-425-5p, hsa-miR-2682-3p, hsa-miR-4733-3p, hsa-miR-4797-3p, hsa-miR-1226-3p, hsa-miR-6819-3p,
hsa-miR-140-5p, hsa-miR-660-3p, hsa-miR-1200, hsa-miR-6501-5p, hsa-miR-147a, hsa-miR-4284, hsa-miR-4789-3p, hsa-miR-4731-5p, hsa-miR-4487, hsa-miR-3940-5p, hsa-miR-3689d, hsa-miR-4683, hsa-miR-654-5p, hsa-miR-6833-3p, hsa-miR-3163, hsa-miR-5011-5p, hsa-miR-106b-5p, hsa-miR-125b-5p, hsa-miR-5787, hsa-miR-4728-5p, hsa-miR-122-5p, hsa-miR-455-5p, hsa-miR-3924, hsa-miR-4781-5p, hsa-miR-6727-3p,
hsa-miR-6876-5p, hsa-miR-374c-5p, hsa-miR-646, hsa-miR-6829-3p, hsa-miR-548bb-3p, hsa-miR-5693, hsa-miR-5010-5p, hsa-miR-6511a-5p, hsa-miR-8485, hsa-miR-5688, hsa-miR-8068, hsa-miR-541-3p, hsa-miR-629-5p, hsa-miR-4786-5p, hsa-miR-8060, hsa-miR-3665, hsa-miR-4521, hsa-miR-4735-5p, hsa-miR-130a-5p, hsa-miR-193b-5p, hsa-miR-4793-5p, hsa-miR-744-3p, hsa-miR-3690, hsa-miR-4328, hsa-miR-4505,
hsa-miR-4666a-5p, hsa-miR-149-3p, hsa-miR-548ac, hsa-miR-4770, hsa-miR-6795-3p, hsa-miR-2467-3p, hsa-miR-939-3p, hsa-miR-6860, hsa-miR-6849-3p, hsa-miR-506-3p, hsa-miR-6851-5p, hsa-miR-548aj-3p, hsa-miR-4691-5p, hsa-miR-1228-5p, hsa-miR-3910, hsa-miR-3672, hsa-miR-6765-5p, hsa-miR-3680-3p, hsa-miR-29c-5p, hsa-miR-496, hsa-miR-3662, hsa-miR-7152-5p, hsa-miR-320a-3p, hsa-miR-6516-5p, hsa-miR-34b-5p,
hsa-miR-92b-3p, hsa-miR-6081, hsa-miR-143-3p, hsa-miR-367-3p, hsa-miR-548h-3p, hsa-miR-7109-3p, hsa-miR-3160-3p, hsa-miR-6729-5p, hsa-miR-493-5p, hsa-miR-7703, hsa-miR-6888-5p, hsa-miR-23b-3p, hsa-miR-4324, hsa-miR-215-5p, hsa-miR-6873-5p, hsa-miR-5589-5p, hsa-miR-4290, hsa-miR-4753-3p, hsa-miR-98-5p, hsa-miR-4690-3p, hsa-miR-5698, hsa-miR-4796-5p, hsa-miR-5580-3p, hsa-miR-4696, hsa-miR-340-5p,
hsa-miR-25-3p, hsa-miR-2682-5p, hsa-miR-6868-3p, hsa-miR-6792-3p, hsa-miR-511-3p, hsa-miR-6826-3p, hsa-miR-6839-3p, hsa-miR-4423-5p, hsa-miR-4716-3p, hsa-miR-155-5p, hsa-miR-766-3p, hsa-miR-122b-5p, hsa-miR-466, hsa-miR-548ae-3p, hsa-miR-181b-5p, hsa-miR-507, hsa-miR-326, hsa-miR-8055, hsa-miR-1285-3p, hsa-miR-6775-5p, hsa-miR-767-5p, hsa-miR-548j-3p, hsa-miR-29b-3p, hsa-miR-6747-3p, hsa-miR-514a-5p,
hsa-miR-1976, hsa-miR-3941, hsa-miR-4755-5p, hsa-miR-4708-5p, hsa-miR-142-3p, hsa-miR-7113-3p, hsa-miR-612, hsa-miR-940, hsa-miR-6840-3p, hsa-miR-374a-5p, hsa-miR-1910-3p, hsa-miR-6862-5p, hsa-miR-3714, hsa-miR-4254, hsa-miR-6512-3p, hsa-miR-6086, hsa-miR-4659a-5p, hsa-miR-8066, hsa-miR-4668-5p, hsa-miR-5685, hsa-miR-143-5p, hsa-miR-6877-3p, hsa-miR-766-5p, hsa-miR-331-3p, hsa-miR-1279,
hsa-miR-4748, hsa-miR-1305, hsa-miR-623, hsa-miR-5692b, hsa-miR-6893-5p, hsa-miR-4768-3p, hsa-miR-124-3p, hsa-miR-1827, hsa-miR-221-5p, hsa-miR-4253, hsa-miR-2054, hsa-miR-7160-5p, hsa-miR-1270, hsa-miR-6787-3p, hsa-miR-6502-3p, hsa-miR-1249-5p, hsa-miR-6088, hsa-miR-550b-2-5p, hsa-miR-410-3p, hsa-miR-24-3p, hsa-miR-4263, hsa-miR-548aq-3p, hsa-miR-3681-3p, hsa-miR-100-5p, hsa-miR-486-5p,
hsa-miR-5087, hsa-miR-181a-5p, hsa-miR-4476, hsa-miR-139-3p, hsa-miR-216a-5p, hsa-miR-128-3p, hsa-miR-450b-5p, hsa-miR-32-5p, hsa-miR-4537, hsa-miR-1294, hsa-miR-548am-3p, hsa-miR-23a-3p, hsa-miR-603, hsa-miR-129-5p, hsa-miR-223-5p, hsa-miR-548d-3p, hsa-miR-6862-3p, hsa-miR-455-3p, hsa-miR-302f, hsa-miR-4793-3p, hsa-miR-619-5p, hsa-miR-605-3p, hsa-miR-216a-3p, hsa-miR-181c-5p, hsa-miR-329-3p,
hsa-miR-6806-5p, hsa-miR-34a-5p, hsa-miR-4659b-5p, hsa-miR-16-5p, hsa-miR-548ah-3p, hsa-miR-3187-5p, hsa-miR-3135b, hsa-miR-342-3p, hsa-miR-4252, hsa-miR-6808-5p, hsa-miR-29c-3p, hsa-miR-5692c, hsa-miR-657, hsa-miR-6797-5p, hsa-miR-4468, hsa-miR-377-5p, hsa-miR-6734-3p, hsa-miR-4316, hsa-miR-4464, hsa-miR-8073, hsa-miR-3622b-5p, hsa-miR-6793-3p, hsa-miR-4653-3p, hsa-miR-1276, hsa-miR-544b,
hsa-miR-4730, hsa-miR-4649-5p, hsa-miR-4507, hsa-miR-6749-3p, hsa-miR-6785-5p, hsa-miR-1307-3p, hsa-miR-99a-5p, hsa-miR-6720-5p, hsa-miR-4768-5p, hsa-miR-5189-5p, hsa-miR-484, hsa-miR-4327, hsa-miR-6894-5p, hsa-miR-92a-3p, hsa-miR-7160-3p, hsa-miR-335-3p, hsa-miR-935, hsa-miR-4687-5p, hsa-miR-216b-3p, hsa-miR-5588-3p, hsa-miR-644a, hsa-miR-4722-3p, hsa-miR-648, hsa-miR-4714-5p, hsa-miR-494-3p,
hsa-miR-744-5p, hsa-miR-196a-3p, hsa-miR-6832-3p, hsa-miR-4504, hsa-miR-6781-3p, hsa-miR-6133, hsa-miR-6880-5p, hsa-miR-5008-5p, hsa-miR-6721-5p, hsa-miR-3157-5p, hsa-miR-6130, hsa-miR-6794-5p, hsa-miR-652-3p, hsa-miR-216b-5p, hsa-let-7a-5p, hsa-miR-204-5p, hsa-miR-30a-5p, hsa-miR-620, hsa-let-7b-5p, hsa-miR-296-3p, hsa-miR-664a-5p, hsa-miR-6729-3p, hsa-miR-6883-5p, hsa-miR-6504-3p, hsa-miR-501-5p,
hsa-miR-192-5p, hsa-miR-93-5p, hsa-miR-5088-3p, hsa-miR-510-3p, hsa-miR-500a-3p, hsa-miR-495-3p, hsa-miR-6127, hsa-miR-3074-5p, hsa-miR-7-1-3p, hsa-miR-557, hsa-miR-6887-3p, hsa-miR-3202, hsa-miR-101-3p, hsa-miR-374b-5p, hsa-miR-369-3p, hsa-miR-6499-3p, hsa-miR-548at-5p, hsa-miR-190a-3p, hsa-miR-8064, hsa-miR-4510, hsa-miR-5692a, hsa-miR-4771, hsa-miR-6124, hsa-miR-6789-3p, hsa-miR-6864-3p,
hsa-miR-5090, hsa-miR-4433a-3p, hsa-miR-5006-3p, hsa-miR-665, hsa-miR-10a-5p, hsa-miR-4649-3p, hsa-miR-6783-3p, hsa-miR-4781-3p, hsa-miR-6134, hsa-miR-449c-5p, hsa-miR-23c, hsa-miR-3692-5p, hsa-miR-4643, hsa-miR-6791-3p
